# mmu-miR-449c-5p

Organism: Mus musculus
Source: RegNetwork

Targets (646):
Elmod1, Rimbp3, Dvl2, Rragc, Hexa, Dbc1, Cntnap1, Hmx3, Cnot4, Gucy1b1, Syt4, Esrra, Fut9, Fbxo9, Nos1, Rps6ka4, Met, 9930012K11Rik, Tbl1xr1, Ranbp10, Celf3, Rad54l2, Kcnh2, Edn2, Msmo1,
Crebrf, Tbc1d25, Col12a1, Jag1, Dnmbp, Frmd4a, Ppfia1, Hk1, Adgrg2, Eef2k, Fkbp1b, Gpr22, Ccnd1, Erc1, Prom1, Dab2ip, Atmin, Ezh1, Pea15a, Vwa5b2, Nrsn1, Scn3a, Nfe2l1, Myo18a, Lef1,
Ric8b, Casp2, Slc30a3, Sbk1, Spcs2, Pgm2, Tbp, Scn2b, Spout1, Nova1, Pogk, Mb21d2, Wbp11, Sar1a, Nedd4l, A130010J15Rik, Ttc19, Fndc3b, Notum, Xirp2, Vegfd, Abcf3, Fbxo30, Cacna1e, Mllt3,
Ago4, Ppp1r10, Slc4a3, Nfs1, Dgkz, Bax, Yy1, Axl, Lrch3, Cry2, Coro1c, Slc38a5, Gmfb, Terf2, Stk38l, Tnrc6b, Slc16a9, E2f1, Crtc1, Glce, Dok2, Sirt1, Ahsa2, Baz2a, Pid1,
Fam53c, Numbl, Ank3, Slc12a2, Ptpn2, Acyp2, Lin28a, Drosha, Hoxd8, Ntrk3, Evi5l, Csnk1g3, Lrrc56, Limd2, Arid1a, Ppargc1b, Lrrc28, Myo1c, Nfatc2, Tmem177, Slc45a3, Chl1, Amer1, Dixdc1, Cracdl,
Tmem164, Tm9sf3, Aldoa, Slc31a2, Patz1, Sipa1, Dpysl4, Atoh1, Map2k1, Sec31a, Pnoc, Cep15, Edf1, Ahcyl2, Vamp2, Cdc40, Prrx1, E2f3, Stk35, Asic2, Ldha, Hnrnpul2, Rell2, Zfp593, Jph4,
Dcp1a, Bzw2, Fndc8, Coro1b, Ankrd52, Fos, Cd79a, Tub, Plekhm3, Rc3h2, Cers6, Ncdn, Naa50, Grk6, Nav1, Lgr4, Sema4c, Ppp1r14d, Cxcl17, Satb2, Fzd3, Map1a, Serpinf2, Jakmip1, Mcm3,
Chd1, Zfp512, Mycn, Nsd3, Raly, Fam107a, Zfp553, Nfia, Lzts3, Akap6, Hdac6, Acsm5, Cacnb3, Cops4, Ptpn1, Cnpy2, Slc7a2, Nampt, Igsf9, Dagla, Rnf111, Ret, Sidt2, Tmed8, Ncoa3,
Mier2, Stk11ip, Ddost, Lima1, Gsg1l, Arhgap36, Rdh11, Sgpp1, F2rl2, A630001O12Rik, Aqp8, Cops7b, Gigyf1, Il2rg, Wwox, Palm3, Csnk1g1, Eng, Zc3h4, Notch1, Flot2, Camta1, Tpd52, Neto1, Cyb5rl,
B3gat3, Zfp704, Fbxo33, Acaa2, Zmym4, Tbc1d30, Adamts4, Zbtb4, Mex3c, Ankrd54, Dmbx1, Tmcc3, Cxxc5, Add2, Fbxo41, C1ql3, Spr, Ei24, Slc25a27, Usf1, Dcx, Mll2, Scaf11, Ppp4r2, Cxcl12,
Scube1, Ralgps2, Nav3, Golph3l, Speer4d, Cplx2, Nsun7, Pmp22, Cuedc1, Tmem255a, Arhgap1, Clock, Tcta, Tfdp2, Syt6, Hdac9, Slc4a8, Snx15, Muc1, 2510009E07Rik, Gnaq, Usp37, Tmem176a, Dmwd, Ubp1,
Edil3, Srgap3, 5730455P16Rik, Igfbp3, Arid4a, Magi3, Gata3, Zfp281, Zcchc17, Itsn1, Myh9, Atxn7l3, Pou2f3, Acsl1, Tgif2, Speg, Nfyc, Syt1, Cga, Zfp282, Slc35g2, Tob2, Ucn2, Irs4, Yrdc,
Tcf12, Mtcp1, Thumpd1, Slc9c1, Ino80, Ormdl3, Lman2l, Atp6v1f, Gnal, Abi3, Prkd1, AI854703, Hspb6, Slc8a1, Atxn1l, Zer1, Tmem150b, Nptx1, Sh3tc2, Sema4f, Mapre3, Rcan3, Adam22, Pip4p1, Irf2bp1,
Invs, Leng8, Cntnap2, Kmt2a, Slc6a17, Dclk1, Lman1, Tslp, Zfp644, Vat1, Gnao1, Elapor2, Snx12, Hcn3, Onecut2, Arid4b, Zdhhc16, Iqgap3, Ltbp2, Sox12, Zbtb39, Adipor2, Foxg1, Cdc25a, Snw1,
Jade2, Kcnh1, Nipsnap1, Ptpn4, Dcaf7, Acot11, Loxl3, Nectin1, Tanc2, Zcchc7, Mta2, Ap2s1, Itch, Ndst1, Rnpepl1, Tmem231, Rasd2, Tmem40, Svop, Figla, Dll1, Actr1a, Csf1r, Mras, Parm1,
Clcn3, Rassf8, Rtf1, Tek, Gpr158, Scn1b, Celf2, Zdhhc17, Notch2, Shkbp1, Ccne2, Wipf1, Hmbox1, Usp31, Ccdc85a, Pacs1, Synj1, Grin2b, Fat3, Scn1a, Dmrtc1a, Thrap3, Cpeb3, Mfsd2a, Anp32a,
Oxsr1, Ubr5, Gm7932, Atxn7, Lonrf3, Arl15, Ercc4, Ppp1r11, Daam1, Fgd6, Aff4, Abr, Slc27a4, Tsen54, Lhfpl4, Prrg3, Ergic1, Acy1, Rnf44, Plekhm1, Pdcd7, Piezo2, Kcnd3, Ankrd29, Hook3,
Etl4, Mapk8ip1, Lgi1, Sfmbt2, Foxn2, Pofut1, Marcksl1, Strn3, Serpine1, Rarg, Rab43, Bst1, Tbx4, Brpf3, Phf19, Rai14, Cfap119, Chmp7, Cntd1, Septin3, Defb25, Ptbp3, Fam76a, Ppp2r5a, Arfgef2,
Tbx2, Plekhg3, Ireb2, Cntn2, Nwd1, Gmnc, Chka, Maz, Hnf4a, Pdgfc, Zfp346, Grm7, Metap1, Myo1f, Rgs17, Stx17, Pitpnc1, Htr2c, Atg4b, Stc1, Wnt1, Dennd6b, Islr, Rtn4rl1, Rxrb,
Slc2a13, Aph1a, Abtb3, Prkacb, Bcl11b, Ddx39b, Taf5, Ptms, Ank2, Umod, Arpc1b, Inpp5k, Ppp1cc, Arhgef10l, Kcnk3, Gpr85, Ing5, Slc4a7, Efnb1, Stk39, Pdpk1, Fut8, Vcl, Rras, Eea1,
Pcnx3, Qki, Fbxo4, Grk2, Atp12a, Kcne5, Acsl4, Aptx, Gdap1l1, Atg9a, Tmem109, Sclt1, Scml2, Ctdsp2, Slco3a1, Kdm6b, Rtn4, Coil, Gabra3, Map3k3, Mideas, Nars1, Chmp5, Chd9, Mpp2,
Cavin3, Abcc1, Ca7, Ttyh1, Pgap4, Chtf8, Nrip3, Calcr, Sema4b, Zdhhc23, Fcgr2b, Epha8, B4galt2, Prss50, Gnas, Srpra, Nrxn2, Acbd3, Uhrf2, Ctnnd2, Ndrg1, Nwd2, Vegfb, Hsd17b8, Prr3,
Eomes, Sack1h, Vegfa, Anks1, Gpc6, Nsd1, Lsm11, Gemin8, Pip4p2, Dguok, Stac2, Rnf4, Sdhc, Pkia, N28178, Cdkal1, Fbln5, Akna, Ntn1, Robo1, Kdm5a, Plod1, Gas1, Prepl, Osgin2,
Tmem184b, Foxp1, Ppp2r3a, E2f5, Capn6, Mims1, Crhr1, Rnf5, C1qtnf7, Sgsm2, Foxp2, Pdgfra, Arhgap26, Shank3, Dcaf5, Zfp207, Pafah1b2, Vwa3b, Asb1, Bcl6, Eml5, Letmd1, Fez2, Wasf1, Mgat4a,
Pou3f3, Dmrtc1b, Vash2, Galnt7, Cycs, Kitl, Ddx17, Grem2, Ppp1r16b, Slc44a2, Inhbb, Sox6, Bcl2, Ctnnd1, Flacc1, Snx30, Pkp4, Foxj2, Otx1, Neurod2, Nrn1, Rap1gds1, Mtus1, Scmh1, Wscd2,
Pigb, Zfhx4, Dpp3, Scamp1, Tmem134, Vcp, Rpp30, Ralgds, Plcb1, Nceh1, Myrip, Prpf40a, Itga5, Sidt1, Dnm1l, Hycc2, Lcor, Sgf29, Klhl28, Ttll3, Mtmr4
